Organism: Homo sapiens
Source: Harmonizome dataset GeneRIF Biological Term Annotations
Set type: biological term
Association: gene-biological term associations from literature-supported statements describing functions of genes
Measurement: association by literature curation

Genes (13):
- AGTR1 (angiotensin II receptor type 1)
- APEX1 (apurinic/apyrimidinic endodeoxyribonuclease 1)
- ATOH1 (atonal bHLH transcription factor 1)
- CD9 (CD9 molecule)
- EGFR (epidermal growth factor receptor)
- F2RL1 (F2R like trypsin receptor 1)
- MMP2 (matrix metallopeptidase 2)
- MMP9 (matrix metallopeptidase 9)
- POLR1H (RNA polymerase I subunit H)
- PRDM16 (PR/SET domain 16)
- PRNP (prion protein (Kanno blood group))
- RASAL1 (RAS protein activator like 1)
- SKI (SKI proto-oncogene)

Gene list: mkn28
Well differentiated human gastric adenocarcinoma cell line. (Experimental Factor Ontology, EFO_0002831)
